Organism: Canis lupus familiaris
Source: Gene Ontology annotations
Aspect: molecular function
Evidence codes: IBA biological aspect of ancestor; IEA electronic annotation

Genes annotated directly (1):
- PRPF4 (pre-mRNA splicing tri-snRNP complex factor PRPF4): enables, IBA; IEA

Genes annotated directly: enables, IEA (11):
LOC119864841, LOC119869661, LOC119864074, LOC119881738, LOC119868623, LOC119872045, LOC119871695, PRPF31, LOC119873454, GEMIN5, SART3

Complexes and other annotated entities (20):
- familiaris (dog) lncRNA (ENSCAFG00000037884.3): enables, IEA
- familiaris (dog) lncRNA (ENSCAFG00000045267.2): enables, IEA
- familiaris (dog) lncRNA (ENSCAFG00000050852.1): enables, IEA
- familiaris (dog) lncRNA (ENSCAFG00000050918.1): enables, IEA
- familiaris (dog) lncRNA (ENSCAFG00000053840.1): enables, IEA
- familiaris (dog) lncRNA (ENSCAFG00000054202.1): enables, IEA
- familiaris (dog) lncRNA (ENSCAFG00000055290.1): enables, IEA
- familiaris (dog) lncRNA (ENSCAFG00000056453.1): enables, IEA
- familiaris (dog) lncRNA (ENSCAFG00000056650.1): enables, IEA
- familiaris (dog) lncRNA (ENSCAFG00000057039.1): enables, IEA
- familiaris (dog) lncRNA (ENSCAFG00845006198.1): enables, IEA
- familiaris (dog) lncRNA (ENSCAFG00845009307.1): enables, IEA
- familiaris (dog) lncRNA (ENSCAFG00845013187.1): enables, IEA
- familiaris (dog) lncRNA (ENSCAFG00845013782.1): enables, IEA
- familiaris (dog) lncRNA (ENSCAFG00845013786.1): enables, IEA
- familiaris (dog) lncRNA (ENSCAFG00845016355.1): enables, IEA
- familiaris (dog) lncRNA (ENSCAFG00845016373.1): enables, IEA
- familiaris (dog) lncRNA (ENSCAFG00845022669.1): enables, IEA
- familiaris (dog) lncRNA (ENSCAFG00845023397.1): enables, IEA
- familiaris (dog) lncRNA (ENSCAFG00845028660.1): enables, IEA

GO term: U4 snRNA binding
Binding to a U4 small nuclear RNA (U4 snRNA).
Identifier: GO:0030621
Parent terms: is a snRNA binding
